Organism: Homo sapiens
Source: Harmonizome dataset InterPro Predicted Protein Domain Annotations
Set type: protein domain
Association: protein-protein domain associations by sequence similarity to domain signatures
Measurement: association by computational motif search

Genes (13):
BPIFB1, BPIFB2, BPIFA2, LBP, BPI, BPIFC, BPIFB4, BPIFB3, BPIFA3, PLTP, BPIFB6, BPIFA1, CETP

Set: Lipid-binding serum glycoprotein, N-terminal
Link: https://www.ebi.ac.uk/interpro/entry/IPR017942
